Organism: Homo sapiens
Source: Harmonizome dataset GO Biological Process Annotations 2023
Set type: biological process
Association: gene-biological process associations from curated gene annotations
Measurement: association by literature curation

Genes (16):
ALG1 ALG12 ALG14 ALG3 ALG6 ALG8 ALG9 DHDDS DOLK DOLPP1 DPAGT1 DPM1 MPDU1 NUS1P3 PDCD6 SRD5A3

Set: dolichol-linked oligosaccharide biosynthetic process
The chemical reactions and pathways resulting in the formation of dolichol-linked oligosaccharide, usually by a stepwise addition of glycosyl chains to endoplasmic reticulum membrane-bound dolichol-P. (Gene Ontology, GO_0006488)
Link: http://amigo.geneontology.org/amigo/term/GO_0006488
